# regulation of branching morphogenesis of a nerve

Organism: Bos taurus
Source: Gene Ontology annotations
Aspect: biological process
Evidence codes: IEA electronic annotation

Any process that modulates the frequency, rate or extent of branching morphogenesis of a nerve.

Genes annotated directly (3):
- LRRK2 (leucine rich repeat kinase 2): involved in, IEA
- SHOX2 (SHOX homeobox 2): involved in, IEA
- RTN4 (reticulon 4): involved in, IEA

Further genes annotated to more specific terms (1):
MAP3K13

Identifier: GO:2000172
Parent terms: is a regulation of morphogenesis of a branching structure
Regulates: regulates branching morphogenesis of a nerve
Child terms with annotated genes: positive regulation of branching morphogenesis of a nerve (1)
